Prostate_Gu05_120genes
Homo sapiens, GeneSigDB

Table 1. Genes highly differentially expressed in LAPC-9 androgen-dependent and androgen-independent tumors

Tissue: Prostate
Study organism: Human
Platform: Custom cDNA Array
Source paper: PMID 15788672, Table11

Genes (82):
ABCA5, ABCC4, ABLIM1, ADRB1, AGTR1, ANK3, ANXA1, APOB, APOE, BDNF, BGN, BIN3, BMPR1B, CA1, CAV1, CDC6, CDH2, CLDN8, COL2A1, CPNE1, CX3CR1, CXADR, CYP4B1, CYP4Z1, DNAH11,
DNAJA2, DPP4, EDNRB, EPS8L3, FGF12, GDF1, GSTM2, GSTM4, HLA-C, HOOK1, IGLL1, IL1R1, INPP4B, KLK2, KLK3, KLK4, LAMA3, LDHB, LPL, MAN1A1, MAOA, MBNL1, MME, NAALAD2, NEDD4L,
NEFL, NRXN1, NUCB2, PLA2G7, PPP3R2, PROX1, PTK2, PTN, PTPN4, RAB32, RBP5, REG4, RGS1, RGS5, RTN4R, SATB1, SCUBE2, SEMA3C, SERPING1, SFRP1, SGCD, SIAH1, SLC15A2, SLC36A1, SLC7A5,
SLIT1, SOX17, STEAP2, TRIM29, ULBP2, USP43, WWP1
